TMEM109 (Homo sapiens): relations recorded in MSigDB transcription factor motif sets

TMEM109 has its expression controlled by CBFA2T2; CBFA2T3; IL10; LEF1; MAX; MAZ; MEIS1; MIF; MYB; MYC; MYOD1; NF1; REPIN1; RUNX1; SMAD4; TFAP4; TGIF1; UBP1.